# PD128999

Organism: Homo sapiens
Source: Probes & Drugs

Targets (10):
- CDK1 (cyclin dependent kinase 1): cellular pActivity 5.89
- GSK3B (glycogen synthase kinase 3 beta): biochemical pActivity 5.72
- KCNH2 (potassium voltage-gated channel subfamily H member 2): biochemical pActivity 7.57
- PDGFRA (platelet derived growth factor receptor alpha): cellular pActivity 5.23
- PDGFRB (platelet derived growth factor receptor beta): cellular pActivity 5.23
- PRKCA (protein kinase C alpha): biochemical pActivity 7.24
- PRKCB (protein kinase C beta): biochemical pActivity 7.89; cellular pActivity 7.62
- PRKCD (protein kinase C delta): biochemical pActivity 6.31
- PRKCG (protein kinase C gamma): biochemical pActivity 6.96
- PRKCZ (protein kinase C zeta): biochemical pActivity 5.21
